Gene set: GOBP_NEGATIVE_REGULATION_OF_SKELETAL_MUSCLE_TISSUE_DEVELOPMENT
Species: Mus musculus
Database: MSigDB 2026.2.Mm, GO biological process
Description: negative regulation of skeletal muscle tissue development
Exact source: GO:0048642

Members (7):
- Nras (Nras proto-oncogene, GTPase)
- Tgfb1 (transforming growth factor, beta 1)
- Tsc22d3 (TSC22 domain family, member 3)
- Twist1 (twist basic helix-loop-helix transcription factor 1)
- Usp19 (ubiquitin specific peptidase 19)
- Usp2 (ubiquitin specific peptidase 2)
- Ybx3 (Y box protein 3)
